Organism: Canis lupus familiaris
Source: Gene Ontology annotations
Aspect: biological process
Evidence codes: IEA electronic annotation

Genes annotated directly (1):
- QKI (QKI, KH domain containing RNA binding): involved in, IEA

Further genes annotated to more specific terms (7):
FADD IL34 TGFB1 RIPK1 HCLS1 CSF1 C1QC

GO term: regulation of macrophage differentiation
Any process that modulates the frequency, rate or extent of macrophage differentiation.
Identifier: GO:0045649
Parent terms: is a regulation of myeloid leukocyte differentiation
Regulates: regulates macrophage differentiation
Child terms with annotated genes: regulation of microglia differentiation (1); negative regulation of macrophage differentiation (2); positive regulation of macrophage differentiation (6)
